ovary (part 1 of 2)
Homo sapiens, Harmonizome dataset HPA Tissue Gene Expression Profiles

One of the typically paired essential female reproductive organs that produce eggs and in vertebrates female sex hormones. (BRENDA Tissue and Enzyme Source Ontology, BTO_0000975)

Set type: tissue
Association: gene-tissue associations by differential expression of gene across tissues
Measurement: gene expression by RNA-seq

High expression (2110):
AMER1, RSL1D1, WFIKKN2, TRIM24, TXNL4B, ZNF66, GALNT10, CDAN1, ZNF181, EML5, SMARCA2, EIF4B, ANGPTL5, RPL14, MMP21, NSA2, ECEL1, CCNB1IP1, RPL5, RPL35A, PQBP1, RPL15, ZNF442, EIF3L, C12orf57,
GTF3C5, PABIR3, KAT6B, PHB2, PITPNM2, ZNF70, RYK, SHPRH, CIRBP, BET1L, ELK1, RPL3, KIAA1328, SSBP3, ASH1L, TRIM4, SMC5, ABRAXAS1, RPL31, RPL8, RPS3A, ST13, MCC, VGLL4, FSHR,
RPL23A, ZNF648, TMEM18, EIF3E, DENND6A, LHX9, HS3ST1, NTF3, NLE1, ZBTB12, EIF4A2, ING2, SGF29, BTF3, RPL30, SNHG32, RPL22, METAP1D, RPL18, PLEKHG4, RPL23, VPS51, SIMC1, KLHDC8A, POLDIP3,
TIGD1, PDGFRA, RPL36AL, PRR3, ELP2, RPL41, RPL10, ZNF543, TSHZ1, PAGR1, TNRC6A, ZNF16, TMEM255A, FOXL2, ZC3H6, POLR1E, GSTM5, MAMLD1, GABPB2, ACD, PRKCSH, RPS11, SOCS5, RBMXL1, RPL37,
GTF2F1, COL16A1, SPMIP5, ZNF232, MYO15A, HNRNPA1L2, CRTC3, RPS8, ZNF765, RNF38, HSP90AB1, TIGD7, WIPF3, DENND5B, ZMYM3, NR2F2, IRS4, RPL32, CDK15, ZNF445, RPS25, KIAA1958, RBMX, DPH5, TLR5,
ZNF395, ZKSCAN2, ING1, KMT2A, RPS12, RPL4, OBSL1, CAMLG, DET1, ABCA10, ABCB6, ALMS1, FOXO1, RPL26, PROK1, PPT2, TENM4, FGFR1OP2, RPL38, ZNF565, RPS16, HSDL2-AS1, RACK1, ASNSD1, FLRT2,
PARP16, RBP1, RPL36, IGBP1, HTR1E, RPL13, ZNF285, DNAJC27, CCBE1, MRPL10, ROBO3, TYW1, NCKIPSD, TSLIG2, RPL37A, NYNRIN, TRMT44, LRRC17, SLC25A17, TTC8, TRAPPC11, FPGS, DPF2, LRP3, LYSMD1,
RPL17, SLC8B1, PHF1, USP30, IMPDH2, COPG2, RPS24, RPL10A, RPS5, KATNA1, CIZ1, LPAR4, DIRAS3, SMYD5, HERPUD2, RBM4B, EZH1, OLFML1, BRS3, MSH6, ZNF665, GNL1, TRIM28, BAHD1, ADD1,
RPS20, CDH23, SIGLEC11, ZBED8L, CDKN1B, ZNF514, PPP4R1L, LIAS, MGA, PJVK, UTP25, STT3B, ZNF225, TIMM9, RUSF1, RPS4X, IZUMO4, RPL29, SCML1, CPZ, PCDH11X, SGCZ, ZNF34, GOLGA6L4, LINC00999,
QSER1, EPCIP-AS1, KANSL1L, ZNF74, TAB1, HSFX2, RPS9, ITM2A, RPL24, PHF3, CASP12, ZNF286B, ZNF431, LATS1, ZNF630, BTBD2, PEG3, CCN5, ARX, PWWP3B, TSPYL5, DCAF16, GSTM2, CHST15, RPS13,
EPCIP, KPNA5, ZNF829, BCL7C, TAF7, TRO, GLI2, NCOA1, MIMS2, ZNF302, ZNF300, HSFX1, ZFP37, FKBP7, RPS23, CLSTN2, CCNI, BLTP1, HNRNPA0, RPS17, RPL7, VLDLR, PCNP, FAM193A, HNRNPA1,
SLC6A6, SYF2, ZBED8, KAT8, HFM1, EIF3G, CHCHD7, SPEN, OR8S1, SLF2, HAUS4, TULP3, ZKSCAN7, ZFP28, TIMP2, NACA, ASXL3, RPS7, NGF, KCNT2, AAMP, EIF2D, TMEM8B, PAXIP1-AS2, ZNF420,
GREB1, PCMTD2, GTF2IRD2, MEX3A, GLIPR1L2, SCN7A, DVL2, TYRO3, RAD52, RBM10, KLHDC1, VWCE, SNCAIP, MBLAC2, CCDC121, ZNF623, ATN1, NOP53, EVC2, CDIPT, RPL9, RPL34, PABPC5, MED17, NAP1L1,
RPS14, TMEM216, TSC1, VIPAS39, BAZ2B, ZNF236, SMARCC2, TSPYL2, TERF1, FGF10, MPHOSPH8, BST2, GPBP1, TMSB15B, NBEAL1, CDK9, EP400, CHD6, JRKL, TTC17, ZNF699, ZNF17, TCEAL4, NPHP3, SAP30L,
IPO5, ZNF541, PBXIP1, RNF212, FNIP1, RPS3, RPRD2, NUDT2, ZNF660, CACNA1H, IGFBP5, RASGRF2, XRCC1, ZNF354C, BICD1, ZNF346, ZNF471, ZNF175, TAF3, HP1BP3, PPM1D, ABCA8, ZNF334, CDH11, RPL11,
EIF3F, ZNF776, BOD1, ZNF594, KIAA1143, TJAP1, SPATA25, PHF6, MPL, GTF2IRD2B, ZCCHC4, AMHR2, NKAPD1, PPFIBP1, TAMM41, ZNF556, METTL16, RBM11, ZNF550, ZNF385C, ZC3H10, AASS, NXPH2, GABARAP, ZIM2,
SMARCAL1, ZNF264, MAML3, SP4, CCL26, ZNF844, PRPS2, NPRL3, ZNF446, FAM161B, ZBTB9, WDR6, CWF19L2, ZNF566, SERHL2, PDE7B, TYW3, ZNF714, TTLL3, KAT2A, ZNF229, RPS10, ZNF197, HELQ, CDK4,
MOB3B, CTSF, SNHG28, DHFR2, GIGYF2, ZNF274, PLD6, POFUT3, RPS6, MAML1, WDR27, CEP120, FOXL2NB, MAP7D3, DORIP1, ZSWIM1, NDP, PCDHB16, ZXDA, ARHGEF33, NAB2, EIF2S3, KDM3B, KHDRBS1, VIM,
SENP2, CBX1, NAV3, ZBTB26, SVBP, FIGN, BICRAL, RPS18, NPAP1, VIT, RTL9, SLC41A3, SLC71A3P, FGD4, ING5, TAS2R31, FZD7, RPL7A, SGCE, ZNF493, EHMT2, FRMPD3, EPC2, C19orf44, BRF2,
GALT, CETN3, ZNF577, CPED1, ZNF624, EMILIN3, ZNF430, TOP1MT, PRDM5, PCIF1, NMNAT3, FAM149B1, EEF2, ARNT, TVP23A, SRRM1, RBM12B, NBL1, SUPT3H, RPL6, ZNF135, YLPM1, IKZF4, PARP6, PBX3,
TMEM185A, BRD10, NRG2, OCRL, PEX12, CEP290, ADRB3, RPS27A, CAMK1G, HEMK2, ZSCAN23, VWC2, CLDN11, ADAMTS1, TBC1D2B, CFAP418, SESN1, ZNF559, ZNF136, TMEM150C, ZKSCAN8, NRF1, TCEAL1, ZNF610, TATDN1,
KCTD2, POLL, PRPF40B, ABCA9, TSPAN5, BTG2, KLHL9, RPS15, SMO, ZNF835, SH2B1, ART5, FHL2, SENP6, ZNF496, KANSL3, IRF2BPL, NOB1, NLGN4X, EVC, SPRY3, SEC31A, MUM1, SHF, ARID1B,
NCOA2, ZNF324, ZNF708, EGFL8, ASAP3, THYN1, ARMCX1, NENF, ZNF512, LIX1L, NINL, ICE1, C11orf68, ANKS3, ARIH2OS, ZKSCAN3, NAXD, PITRM1, EIF3M, LDB1, ZFPM2, BAMBI, FOXJ3, RASL11B, ZNF574,
ZNF358, RPP25, ZNF14, RBM43, RPL19, PCID2, PRMT2, ZNF502, EEF1D, ZNF84, HSPA1L, ZNF546, NFKBIL1, TMEM221, ZSCAN25, CCT4, SSR2, TRMT5, TDRD12, GTF3C4, RSF1, PRRC2B, PTGES3, GPATCH1, ZNF501,
CNTLN, ZFP2, CACHD1, TOMM7, MAGED2, NBAS, GPANK1, EHBP1, GNPDA2, EIF1AX, TFAP4, DPF3, RPL18A, ZNF43, TRMT10B, PAF1, MTRFR, AKAP12, VMA22, ZNF519, GATAD1, ARMCX4, ZFP90, ZNF280D, FAU,
COMMD6, ZNF777, TDRD3, EEF1A1, PKNOX2, TIA1, SNAP47, TAF4, ZNF230, SOX4, EPHA6, ZNF555, APEX1, NUDT10, EEF1AKMT2, FOXJ2, RIMOC1, PRRT1, IFT122, OSGEPL1, UFSP2, RGS22, MED12, NEK9, TSHZ3,
ZNF766, CEP68, SH2D4A, GLG1, PRSS35, PLEKHA4, CBX7, EEF1G, OLFML3, FSBP, RING1, TSEN2, POU6F1, UBE2Q2P16, ZNF559-ZNF177, IHO1, SYTL4, GSTM3, INHA, ZNF425, ZC3HAV1L, SAFB2, FAM161A, CUL7, KAT6A,
DACT1, RPSA2, ISLR, INPP5B, OXTR, SCUBE1, KMT2E, CREBBP, LINC00908, ZNF689, GPRASP2, RFNG, SNRPD2, LZIC, POGZ, TIRAP, RPL13A, DDX42, RSL24D1, FBL, ARSK, TRRAP, ZNF2, TCEAL9, COL12A1,
NCOA5, SETMAR, ZFR, TTC28, ANKRD6, SNRNP48, BNIP3L, ZNF507, CNOT4, ZNF177, DOCK7, KIT, ERCC6L2, BEND5, PLCXD3, TOR1AIP1, CCDC122, PLAG1, ZNF286A, CRBN, ZNF100, ZNF618, NDN, ZNF275, WTIP,
FAM227B, MTNAP1, PPT2-EGFL8, TXLNG, RAD9B, CDC42EP4, CALHM2, RPS19, TUBGCP3, TM2D3, RALGAPA1, MTRNR2L4, ZNF263, ZBTB22, MOCS3, ZBTB4, PKN2, CITED2, MAG, IGDCC4, NR4A1, PPP4R4, MYG1, ZNF517, GEMIN5,
CLCN6, FAHD2B, LMAN2L, ACSM3, SLC25A21-AS1, MBTD1, SETDB2, MEX3B, ZNF98, STAG1, PM20D2, EIF3CL, LAYN, TULP2, ZNF174, TXNRD3, RPS2, TAS2R19, ZNF221, SCML2, IP6K1, ADAMTS16, TADA3, MAN2B2, FOXP2,
ABLIM1, PIAS1, ZNF727, ZNF737, KDSR, CDON, ZNF568, ENPP6, ADAMTS5, CCDC8, MORC1, TOPORS, UBOX5, SOS1, NTAQ1, PCDHGA2, WFS1, MTR, ZNF485, ZNF441, AASDH, MAPK7, DZIP1, ZHX2, SWT1,
OSBPL9, NPRL2, PHF2, IFI27L1, ZNF728, USP21, PLBD2, ZFP64, CHST7, PDGFD, AMT, ASIP, IGSF11, LUC7L3, RTTN, STAR, GLT8D2, CUL4B, GRID2, FN3KRP, ZNF843, ZNF793, ZNF677, VAT1, DDHD2,
YY2, ZNF518B, SFR1, RWDD4, ZNF250, KHNYN, ZNF253, UBE2I, MAP3K5, ZFAND1, MYCBPAP, ELP1, S100PBP, ZNF404, PDZRN3, RPS27, HUWE1, C4BPB, POLR2C, ZNF527, USP6, TTC3, ADNP, AFG2B, CASP9,
PPP2R2D, CELF5, H3-3B, VSX1, ZBED6, C22orf46P, CDKN2C, RPS15A, LAMP5, SPMIP8, MGARP, GOLGA6L19, CHST3, THUMPD2, IKZF5, DRC9, DIO3, ZNF500, SLC4A3, MAU2, SENP7, PRRT2, BNC2, GNB5, ZSCAN20,
DIDO1, PTCH2, ZNF780B, REXO4, RPL39, PRKAR1B, CEP89, TAS2R14, USP51, EMD, DMRTC1B, ZNF581, AJAP1, ZNF607, MECP2, PCNX1, MARK4, PTPRD, WDR59, FOXRED2, CTPS2, L3MBTL1, EGR1, STEEP1, LINC01560,
ZNF704, NFRKB, PHF8, INVS, TGFBR3, LTBP4, ZNF407, SCAF8, C8orf33, TRIB2, ZNF616, MDK, TEKT3, TEF, MTA3, CAPN7, CTRL, WNT2B, MARCKSL1, CCDC39, SCYL1, BTF3L4, SCMH1, SNX18, CCDC144A,
RSBN1, HYI, THAP3, VSTM4, PLCL2, IFT52, PPIL3, GK5, ECM2, XPC, LRP1, SMG6, THRA, ATP1B2, TBC1D17, SPATA7, H3-5, FZD3, NONO, SMAD4, RAB3IL1, CTNNAL1, ZNF416, PHKA2, DOP1A,
PRPF8, SAMD4B, BLOC1S4, SAV1, CYB5R5, N4BP2L1, INTU, ARMC9, CASC3, ZNF337, GPRASP1, USP37, FBXO21, NMT2, CCDC89, SIRT1, THAP7, ZNF391, YTHDC1, RPL36A, SALL2, ZNF436, SYNE1, ROM1, ANKRA2,
B4GALNT4, SMG8, GPR173, NSD3, KIDINS220, ZNF592, ECHDC2, ANKFY1, KLHDC8B, MKX, CTF1, GNB3, PDE1B, L3MBTL4, ZNF585B, FAM153B, BPI, TLE4, NRK, NUDT4, DCP1A, GABRG1, MCF2, STARD9, NAA30,
ZBTB39, NELFE, RPL27, ZCCHC14, PINLYP, HNRNPDL, ZSCAN22, PLA2G5, PRAME, HNRNPUL1, SPATA9, ZC3H7B, APPL1, KIAA1191, NPIPA7, ZNF202, GPR78, PELI2, NDST4, SFMBT2, SEMA4F, THAP9, GPATCH8, SULF2, SPRR2F,
HEMK1, CHML, ASPRV1, NFATC4, FLCN, H6PD, MROH7, WASF1, PARS2, CCDC127, ZNF45, NUCKS1, ZNF333, DMRTC1, RHOBTB3, RRN3, CTDSP2, RAB33B, ZRANB1, MAP4K5, ACTR5, SMARCA1, RPS21, ZNF214, BAZ1B,
HS6ST2, POLR2M, R3HDM2, SULT1C4, EIF2A, ALKAL2, RADX, GXYLT2, EIF4ENIF1, ZNF583, ETAA1, ZNF572, VAMP2, C8orf44, SNAI2, RPL21, CHST14, GSPT2, ZNF251, TCP11, AHCTF1, STK11IP, COL24A1, MRPL45, TMEM128,
STXBP5L, SLC25A27, LIPT1, DIRC3, NR0B1, CNRIP1, POC5, PFDN5, ZBTB41, MKS1, LHCGR, HMGXB4, ERC2, ZMYM4, GRK7, XAB2, KCNN1, BCS1L, PCDHGB6, ZNF44, ZNF626, ZNF491, SLC6A3, INSR, TUBGCP2,
RPSA, PIP4K2B, RNASEL, LRRN4CL, CCDC174, INO80B, ZNF658, CZIB, DNAJC18, ZNF345, HNRNPH3, MICA, MBTPS1, PAXBP1, MATN1, TRIM68, CPA1, TAF6L, ZNF615, MED29, ZNF609, SSBP3-AS1, LTBP3, HIF1AN, DBF4B,
JMY, SPIN3, CTRC, ERCC6, TTC14, MXI1, ZNF205, LETMD1, ZNF133, SLC35E2A, ABCA6, CPEB1, PHF10, ZNF784, ANKRD54, FAT4, RPLP0, MCHR1, C3orf62, PITPNM3, TRMT112, PKDCC, CCDC71, FAM120C, RNF214,
ESR2, EP300, GEMIN8, WDR83OS, CEP95, LRRC3, UBIAD1, SLC25A38, EMSY, RHBG, PCDHB15, MTUS2, GALNT2, PCM1, PAN2, MORF4L2, DPY19L3, NSUN3, RPA1, KDELR1, MRNIP, SERGEF, ZNF638, ZNF528, HTRA1,
TCERG1L, DCUN1D4, FANCL, PTDSS2, KLF15, DHX40, PRIMPOL, ZCCHC18, LRRTM3, EPB41L2, ZNF641, LANCL2, IGSF10, RETREG2, KRIT1, SEC24B, RNF11, USP27X, TEX261, UBN2, OR2A1, TUBB, NME1-NME2, UNC119B, DNMT3A,
ZNF383, CAPS2, HEATR6, WNK3, HERC5, RTL8A, ZNF891, RFTN2, TAS2R3, TCF23, RAB34, TXNDC16, NR1D2, NPIPA1, GASK1B, CSGALNACT1, RNF40, PMM1, HSDL1, SNED1, CEL, HCRTR2, FAM228B, ASF1A, UBAP1L,
CNTN1, UTP20, ASMTL, RPUSD4, TRPC1, KCTD21, SNUPN, TTC33, ZFAND5, KIAA0753, CENPBD1P, ACTG1, SNRPE, CKAP5, PPP2CB, DSCAML1, GOPC, BICRA, GNA12, PCDH11Y, PCDHGB7, CA11, GRIK4, JMJD4, ZNF791,
TAF1C, ZNF526, VPS28, OR2A42, TSHZ2, SPART, GPR62, BEX3, ZNF549, PCDHB12, UBXN7, SF3A1, PNRC1, ZSWIM5, ICE2, PCDHGA6, CELA3A, UBA52, SMYD4, ARL10, NAALAD2, COL18A1, UBQLN2, CDKN2AIP, FMNL2,
EPM2AIP1, FBXL3, TRIM23, NOTCH2, TCEAL2, PRDM2, EPHA5, GIGYF1, ZBTB16, ACCSL, MBTPS2, ATP8B2, ZNF614, ZFP92, ZSCAN12, LZTR1, PCDHB5, UXT, ZNF469, STAT5B, LSM14B, ANKRD26, ZNF662, SLC48A1, FBXO39,
METTL25, OR52N4, PROCA1, ZNF540, ZNF571, PSKH1, COPS2, PDGFRL, ZNF578, ZMYM1, ZNF22, GOLGA6L10, LAMA2, MKRN2, INSYN2A, CDH8, ZNF32, PPP6R3, ANGPT4, FIP1L1, TMEM42, CELF6, ZNF180, PLXNA2, ANKS1B,
LINC02691, ALKBH2, PAAF1, ARNT2, SCAND3, TTYH2, RBIS, WDR19, RAPGEF3, ARRDC3, WDR35, UBXN1, CNPY4, CUZD1, KTI12, ATRX, CELA2B, PBRM1, ESD, ZNF627, MORC3, CEP44, OXCT2, RAB3GAP1, CYB5R2,
FOXP1, ESF1, TNPO2, SYCN, SEC11A, TMEM31, TMEM203, NTN5, ZNF85, TCTN2, TMEM98, ZNF33B, RBSN, USP22, ZNF426, PRPF6, USP11, TUBGCP4, RXYLT1, PCARE, TMEM50B, ZNF254, ZNF836, CTTN, CTDSP1,
PRKACA, CWC22, UTP23, ZFP82, SRSF3, SART3, GNG4, ZNF605, CEP57, NUDT21, PCMTD1, ITM2B, DDX31, SLC35E2B, CSDC2, CHPF, HMGN4, NRIP2, HERC2, EPC1, CLIP2, TTBK2, CRTAP, ZDBF2, RBMX2,
PLA2G1B, ZSCAN31, CRB1, VPS13B, ZZZ3, ZNF322, CLXN, TCEA2, FBXO17, BCORL1, PLEKHH2, SOBP, FOXO3, RASSF8, PABIR1, FXYD6, LINC02897, TTC21B, YJU2, RESF1, TNRC6C, CATSPERT, LRFN3, C1orf35, TMEM260,
SLC23A2, RBFOX2, ING4, ZNF75A, CACNB3, TRABD2A, YEATS2, EN2, ZNF738, NBR1, TPGS2, CDK5RAP2, EQTN, BBS1, BBS10, ZMIZ1, KCNMB2, ZNF83, ST3GAL4, GORAB, TMEM240, SPATA21, APOBEC3F, ZC3H12C, ZNF347,
CNBP, FAM9C, PRKAR1A, TRPM3, MLLT1, CSNK2A2, AIRIM, BICC1, ZNF132, C12orf43, ZNF146, ME3, RASA1, NEK4, TNFSF12, RPL27A, SCD5, C17orf107, YAE1, JAKMIP3, NRP2, SERPING1, EIF3D, ZNF256, PREB,
PLD5, GLI3, PRKAR2B, MRGBP, SUSD4, KIF7, SERP2, UBE4B, TTC23, ACVR2B, TAF6, ZNF454, PARD3, VIRMA, TNKS, ZNF554, ATRNL1, RPL35, SETD1A, EDNRA, ZDHHC17, DTX3, RHOXF1, TAS2R4, PDP2,
PARP2, CA5B, ARL17A, ZNF148, SYNGR1, RNASE4, PLIN5, OSR2, LAS1L, ZNF492, THAP5, FBXO11, TBCK, UBE2R2, PCDHGB4, NUDT11, HSD17B14, SOX12, APBB2, SMC3, OSER1, CDH7, EID2B, POLR1D, NR1D1,
MRPS21, CLCC1, RSAD1, NEFH, GDNF, YPEL4, TAFA2, LRIG2, ERMARD, ZNF558, PTOV1, SPART-AS1, MTX3, PRSS1, PALS2, ANO4, RCBTB2, MAGEE1, SHROOM2, ZBTB48, GOLGA6A, FBXO24, PEX5L, PEX6, NR5A1,
INTS3, ATF2, ZNF783, MDN1, TMEM86A, CTRB2, CPSF7, SPHKAP, FRRS1L, ZNF484, PICK1, ZNF280B, EFCAB7, ATRAID, TAF4B, MYCN, BOD1L1, ITFG2, ZNF850, DKK2, TUBD1, WNT4, PEX5, DXO, WEE2,
ZC3H12B, TNMD, RNF26, ZXDC, IGF1R, NGDN, GPR88, SLC25A53, AMY2A, NF1, ZNF292, NBPF10, ZFP41, CCDC184, PUM1, OTUD7B, POFUT2, RTL6, DAPK1, CEP126, KLHL4, TCF7L1, ZNF830, ZNF260, TAS2R5,
ALX1, ZSCAN2, CYP11A1, SDC2, UTS2B, ASTN1, ARHGAP21, ZNF670, NKAP, USP17L2, CHL1, ZNF569, SPTBN4, CDKN1C, CCDC59, PJA1, FOXN3, ABCD4, FAM186B, DCN, C1orf141, YPEL1, PSIP1, ANGPTL1, FAM171A2,
KMT2C, FAXDC2, RPS26, KDM1A, RBM48, LRCH3, GAREM2, DLK1, ITGB3BP, GOLGA8M, PER1, SMARCB1, FIGNL1, DDX6, FAM168B, RUFY2, FOXO4, CNNM1, ATF1, APPBP2, DFFB, NR4A2, ANKRD36C, ATG2B, DTWD1,
GATA4, PLXDC1, ZNF654, PCDHB6, CCDC116, ZNF343, ZNF319, NPIPA5, ZIK1, ZNF805, WASF3, PPIE, DCAF17, NYAP1, CFAP97, SMOC2, TTC9C, ZNF625, CLPS, PKNOX1, PYGO2, ZNF248, CBX2, CDK13, ORC3,
ZFX, CDH4, TIGD6, BTBD8, RBM5, LEFTY2, MATCAP2, ZFP14, MAF1, DHX35, MACO1, HLF, ZNF521, ZNF516, HTRA3, ZNF839, CTRB1, ZBED11, HELZ, GRIN3A, HIRIP3, HOXD8, GPHA2, ETNK2, CTIF
